nisoldipine
Homo sapiens, DSigDB

Evidence: approved drug, PubChem bioassay activity

Targets (39):
- ABHD5 (abhydrolase domain containing 5, lysophosphatidic acid acyltransferase)
- ADORA2A (adenosine A2a receptor): IC50 4.058 uM
- ADORA3 (adenosine A3 receptor): IC50 7.12 uM
- AHR (aryl hydrocarbon receptor): AhR Potency (uM) 3.85708 uM; Potency 9.4392 uM
- AR (androgen receptor): Potency 16.9301 uM; Ratio Potency (uM) 19.7391 uM; AR Potency (uM) 29.8493 uM; Potency 29.8493 uM
- CACNA1C (calcium voltage-gated channel subunit alpha1 C)
- CACNA1D (calcium voltage-gated channel subunit alpha1 D)
- CACNA1F (calcium voltage-gated channel subunit alpha1 F)
- CACNA1S (calcium voltage-gated channel subunit alpha1 S)
- CBX1 (chromobox 1): Potency 15.8489 uM
- CFTR (CF transmembrane conductance regulator)
- CYP19A1 (cytochrome P450 family 19 subfamily A member 1): Potency 33.4915 uM; Potency 61.1306 uM
- CYP1A2 (cytochrome P450 family 1 subfamily A member 2): IC50 1.0 uM
- CYP2C19 (cytochrome P450 family 2 subfamily C member 19)
- CYP2C9 (cytochrome P450 family 2 subfamily C member 9)
- CYP2D6 (cytochrome P450 family 2 subfamily D member 6 (gene/pseudogene))
- CYP3A4 (cytochrome P450 family 3 subfamily A member 4)
- ESR1 (estrogen receptor 1): Ratio Potency (uM) 24.5412 uM; Potency 54.941 uM
- GMNN (geminin DNA replication inhibitor): Potency 26.6086 uM
- HNF4A (hepatocyte nuclear factor 4 alpha)
- HSPB1 (heat shock protein family B (small) member 1): Ratio Potency (uM) 24.5412 uM
- IDH1 (isocitrate dehydrogenase (NADP(+)) 1): Potency 16.3601 uM
- IL1B (interleukin 1 beta)
- KCNH2 (potassium voltage-gated channel subfamily H member 2)
- KCNQ1 (potassium voltage-gated channel subfamily Q member 1)
- MDM2 (MDM2 proto-oncogene)
- MDM4 (MDM4 regulator of p53)
- MLLT3 (MLLT3 super elongation complex subunit): AC50_uM 17.98 uM
- MRGPRX1 (MAS related GPR family member X1)
- NFE2L2 (NFE2 like bZIP transcription factor 2): Potency 16.3601 uM; Potency 23.7083 uM
- NR3C1 (nuclear receptor subfamily 3 group C member 1): Potency 24.5412 uM
- PLIN5 (perilipin 5)
- PLK1 (polo like kinase 1): Potency 18.8876 uM
- PRMT1 (protein arginine methyltransferase 1)
- SMAD3 (SMAD family member 3): Potency 17.7828 uM
- TARDBP (TAR DNA binding protein): Potency 35.4813 uM
- TDP1 (tyrosyl-DNA phosphodiesterase 1): Potency 5.1735 uM; Potency 6.5131 uM; Potency 8.4144 uM
- TP53 (tumor protein p53): Potency 26.6032 uM; Ratio Potency (uM) 29.8493 uM
- VDR (vitamin D receptor): Potency 5.6234 uM; Potency 8.9125 uM; Potency 14.1254 uM
